ZNF791
Homo sapiens, miEAA, miRTarBase mature

microRNAs (48):
hsa-miR-135a-3p hsa-miR-153-5p hsa-miR-16-5p hsa-miR-181a-5p hsa-miR-181b-5p hsa-miR-181c-5p hsa-miR-181d-5p hsa-miR-1825 hsa-miR-188-3p hsa-miR-199a-5p hsa-miR-199b-5p hsa-miR-2355-5p hsa-miR-2681-5p hsa-miR-296-3p hsa-miR-3692-3p hsa-miR-376a-3p hsa-miR-376b-3p hsa-miR-3925-3p hsa-miR-4252 hsa-miR-4262 hsa-miR-4302 hsa-miR-4484 hsa-miR-4713-5p hsa-miR-4753-3p hsa-miR-4768-5p
hsa-miR-515-5p hsa-miR-519d-5p hsa-miR-519e-5p hsa-miR-548an hsa-miR-552-3p hsa-miR-556-5p hsa-miR-5695 hsa-miR-570-3p hsa-miR-572 hsa-miR-586 hsa-miR-597-3p hsa-miR-629-3p hsa-miR-6516-3p hsa-miR-6768-3p hsa-miR-6807-5p hsa-miR-6809-3p hsa-miR-6833-3p hsa-miR-6845-3p hsa-miR-6867-3p hsa-miR-6873-3p hsa-miR-766-3p hsa-miR-8066 hsa-miR-8070
